# Cholangiolocellular Carcinoma

Organism: Homo sapiens
Source: Harmonizome dataset DisGeNET Gene-Disease Associations
Set type: disease
Association: gene-disease associations curated from genetic association studies
Measurement: genetic association by data aggregation from genome-wide association and other genetic association studies

Genes (16):
- ALB (albumin)
- ARID1A (AT-rich interaction domain 1A)
- CDKN2A (cyclin dependent kinase inhibitor 2A)
- ERBB2 (erb-b2 receptor tyrosine kinase 2)
- EZH2 (enhancer of zeste 2 polycomb repressive complex 2 subunit)
- FBN2 (fibrillin 2)
- FGFR2 (fibroblast growth factor receptor 2)
- IDH1 (isocitrate dehydrogenase (NADP(+)) 1)
- KRAS (KRas proto-oncogene, GTPase)
- LIF (LIF interleukin 6 family cytokine)
- MTHFR (methylenetetrahydrofolate reductase)
- NCAM1 (neural cell adhesion molecule 1)
- PBRM1 (polybromo 1)
- PROM1 (prominin 1)
- PTEN (phosphatase and tensin homolog)
- TP53 (tumor protein p53)

Link: https://www.disgenet.org/browser/0/1/0/C1516490
